PHC1-16625203-MESC-mouse
Mus musculus (genes given as human orthologs), Harmonizome dataset ChEA Transcription Factor Binding Site Profiles

Study: PMID:16625203
Set type: transcription factor binding site profile
Association: gene-transcription factor binding site profile associations from low-throughput or high-throughput transcription factor functional studies
Measurement: association by data aggregation

Genes (855):
MEGF11, SIX2, CLIC6, PTPRM, ADRA2B, BRD4, PRDM16, TIAM2, HOXB8, ANP32CP, HOXA5, MSX1, GTF2F1, ATOH8, RAX, DMRT2, CBX2, BACH2, NKX2-5, GATA5, HPCAL4, LMBRD1, VGLL2, NPHP4, NFIL3,
COL19A1, VAX1, ISL1, BCOR, GPSM2, RNF5, PCDH10, FOXF2, ADAMTS19, CREB1, ROR2, HOXB7, SSTR1, LEPR, POU4F2, B4GALNT2, DHCR24, TOX, NTRK3, DMRTA1, BMP4, IL15RA, RAI2, HSF4, WDR46,
NEUROG2, TACSTD2, SEMA3E, GNAL, HIPK2, TRRAP, TIGD5, HMX3, PROK2, HDGFL3, PGR, MAB21L2, EBF2, SKOR1, RANBP10, PCDHGB5, HOXC8, RAPGEF3, ARMC6, ABCB8, FOXQ1, EOMES, TAL1, OTP, DMRT1,
TLX1, HSPA1B, PCDHGA10, SOWAHB, HPSE, FOXD1, FZD4, TARBP2, OPCML, NUDCD1, POLRMT, LRP8, GADD45G, NKX6-2, PCDHGC5, CYP27B1, MRPS18B, LMO1, ST8SIA3, GRHL2, TGFBR1, TBX3, GSC, HOXC12, MSH2,
RYR2, STXBP6, MAFB, SVEP1, ADCY8, GJB2, NRN1, ATF3, CIMAP1B, OLIG1, HCFC1R1, PPAT, IGFBP5, SIRT2, HEY2, CLDN3, BDNF, PCDH18, HOXA10, IGSF21, DCC, NDUFB3, ARHGAP20, VSX2, CEBPA,
CALCOCO1, SIX3, TBX18, KCNA6, VAX2, PFDN6, PTGR3, OLIG3, FOXC1, ERP29, ZDHHC14, THBD, ASB3, OBI1, BOC, TNFRSF1A, CA11, EPHA7, BRINP3, FBN2, AGTR2, GDF10, PAQR9, HOXA9, HOXA13,
EVX1, NDUFS8, GFRA1, PTPRT, JUN, SCARF2, CCND2, AR, OTX2, EVX2, CD14, CDC42EP1, LMF2, NKX6-1, TRPV4, MAFA, PRKCI, RBMX, EBF3, FXYD7, RAP2C, SDF4, HOXD11, NDUFB5, ALX3,
NTN1, SGPP2, RIPK4, EFNB2, CHFR, KIRREL3, DLX1, TBCC, SIX6, PCDHGC4, SMO, PLXNA4, ZEB2, SIM1, MARCKS, GP5, SLC30A2, HOXB6, SORCS3, PTPRU, HMGA2, ATP2A2, GPR50, RNF150, SLC29A4,
PAX7, OAF, PMAIP1, PCSK5, RTN4RL2, PCDHGA3, TBX4, SOX3, WDR53, KAZALD1, BMP7, GALNT17, PRCC, FOXD4, KIRREL1, ZC3HAV1, TFAP2E, FOSL2, NEFL, IFNLR1, DKK2, EGR2, SNX4, PTGER4, NUBP2,
ADAM10, BARX2, DACH1, NR2E1, MLLT3, NKX3-2, CDK14, GRIP1, PAX8, NPNT, B4GALNT1, SHOX2, DTX3L, GSX2, ADRB1, PXDC1, GRIN2A, CBLN4, PHOX2A, FYCO1, CALN1, FBXL19, SOX21, MSX2, KCNA1,
RGS2, MAP3K1, SOX9, PCDHGB6, HAND1, OVOL2, WT1, COL4A2, NELL1, HHEX, ALDH1A2, ENY2, SLX4IP, CYP26A1, EN2, SMG7, CNPPD1, VAV3, DPF3, KIF21A, RFX1, CACNB2, JPH1, RELN, SLC10A7,
SERINC2, SOX7, SERPINE2, PLEKHJ1, DNAJA4, LIPG, SP7, LHX8, USP48, RGS10, BNIP3L, CACNA2D3, ESRP1, GPC5, PAF1, FOXL2, FGF5, COMP, CNIH3, TSNAXIP1, CDH22, KLHL5, NFKBIB, COL12A1, LRRN1,
IRX2, CABLES1, PCDHGA11, HSPA1A, HES5, NHLH2, TIMM9, TDRD6, CCDC12, BARX1, LATS2, WNT5A, MYC, POLE3, ZNF503, SHE, C3orf70, GNGT1, PPM1L, HLA-A, CNTFR, WRAP73, UNC5D, SNX33, BCL11A,
GAD2, SEMA5B, UNCX, EPHA5, NES, LOC102723903, BMI1, PAX5, ZMAT5, RGS7BP, UNC5C, CITED4, MED29, GDF7, ABHD6, CCND1, HOXC10, PITX1, EGR3, WNT1, PCDH1, TPM1, CDKN1C, CDCA3, NPR3,
NR6A1, GRIA3, PCDHGA9, EPAS1, ATG9B, TLX2, TRHDE, PRPH, HAPLN4, LHX5, ZNF263, BHLHE23, OVOL1, MERTK, FRAT1, MAB21L1, NEFM, SHARPIN, ADRA1D, IRS4, RAB20, NKX2-3, CRHR1, SPSB3, ANKRD13A,
NPTX1, TMEFF2, CELF4, OSR2, TBX15, OLIG2, HOXA11, HOXD10, HES7, LRAT, SLC32A1, HMX1, CAV1, CGAS, SHC4, SPON1, GALNT12, ADGRA2, KLF2, COL2A1, TULP1, TBX2, CXCR4, NFYA, SOX18,
PDIK1L, SAMD5, WLS, RIOK3, FZD6, DGAT2, C14orf39, PHF6, GATA6, HOXB1, PEG10, TBC1D4, HHIP, CLDN2, LRATD1, ADGRB2, TLX3, SGCE, GSK3B, DMRTA2, PCDHGA12, VSX1, CD44, GHSR, TEC,
HSPA1L, HOXB4, MLXIPL, SUSD6, EBF1, NEBL, KIF26B, PSMB8, FOXF1, CRABP1, NFATC1, MAP7D1, CDKN2C, EN1, NDNF, CBLN2, GSC2, STK40, CPNE7, ELFN1, GMPR2, GAB1, GPHN, ECPAS, CA7,
FZD3, TSHZ1, PARP9, ADAMTS5, CDH2, FLT1, KCNC4, GDNF, ERLEC1, DIO3, THOC1, INTS9, RIPK2, FGFR3, AIMP1, ID3, ZIC1, FLI1, FRAS1, CHST15, IRF5, FOXG1, GRIK2, NEDD8, ATP7B,
FEM1A, CBX8, HS3ST1, CDC45, FGF8, PFDN4, HOXC4, NPAS2, TMEM116, HSPA9, NKX2-8, UFD1, NRP2, BCL2L11, FEV, HOXA3, DIPK1C, PELI2, COL27A1, WNT2B, FOXA1, IRX5, HMBOX1, COL4A1, EIF3D,
TLCD4, DBX1, FGFR2, SLITRK3, CLOCK, ST6GAL1, FAM110C, DMBX1, DNAJC22, FLT4, SEMA3A, LRFN5, FHIP2A, SLC16A2, PPP1R10, SPRY1, SNX24, RASGRF1, HOXC6, TRIL, FBN1, MAF1, GABRB1, PAX2, TBR1,
SHC3, CBX4, DUSP4, PROX1, ZIC2, PIP5K1C, PTH1R, MMP16, GAB2, HOXB2, IRF2, GSTO1, CALR3, STT3A, GTPBP2, NKX2-2, CDH11, THOC6, RGL3, CLMP, HS3ST3B1, SLC30A3, PTGER3, ANKRD33B, NEUROG1,
KATNB1, EDIL3, TBX20, THPO, CACNB3, SPRED1, GSX1, SP1, MKKS, FZD1, EFNA5, CXXC4, PRKAG2, PHOX2B, BHLHE41, NTRK2, CYP24A1, GABRA1, DISC1, NPY, ZMIZ1, ADRA1A, TWIST2, OCLN, PODXL,
HMGA1, KCNAB2, FLT3, TNFSF9, FOXB2, KCTD8, NFIX, PHLDA2, MEIS1, SPAST, HOXA4, PPIC, TP73, NKX2-4, C19orf44, SFRP2, TMEM163, BAIAP2L1, GATA4, FBXO45, PCDHGC3, TMEM132E, LEF1, ISLR2, FOXA2,
PCDH7, KREMEN2, HELT, RTN4RL1, IRX3, LOXL3, HTR1A, C9orf43, ALCAM, SEZ6L, ATXN1, PITX3, SPATS2L, LRBA, MNX1, LBX1, HOXD9, EVA1A, PARM1, PAX1, HSD17B1, HOXC5, ARX, SMARCA2, EGR4,
PLK5, ANKIB1, ZAR1, CDK5R2, MMACHC, NCDN, ZNRF2, DMRT3, ESRP2, MAPK14, ANP32A, B3GALT6, MKX, FGF19, HOXB13, WNT3, POU3F2, IRX1, MATN4, LRATD2, KLHDC1, PPP2R2C, ZC3H8, OARD1, FOXE3,
HOXA1, SEMA6D, GRID1, HOXC13, PTPN13, GABRA4, NETO1, HOXA2, MFSD2A, ALG11, TFAP2C, TCF21, KCNK12, DUOXA2, ST8SIA2, BMP6, PCDHGA8, INA, CAMK2D, NTF3, FGF16, TBCK, FZD2, TRAF4, ZFPM1,
EEF1D, CDH8, MACROD2, ONECUT2, WNT16, HOXC9, REM1, LRRTM1, SOX11, NKX1-2, PDGFRA, BIN1, RHEB, ADAMTS1, ZIC4, ZNF536, PDX1, C1orf50, ONECUT3, BCAN, CYP1B1, MDGA2, CORIN, ARHGAP29, LRRN4,
GPR108, PAX6, OTX1, FST, LHX2, PPP1R14C, HTR1B, FOXE1, NOL4, FOXP2, CHRD, NEUROG3, GATA3, ST13, TNRC18, PRDM8, KIAA0319L, BCL11B, TFAP2B, PHLDB2, PKP1, SFRP5, HOXB3, CHST7, SIDT1,
FFAR4, UCN, CHST2, TMEM121B, EID1, PCDHGB7, DLX2, LIMCH1, CNTNAP1, ADM, NEGR1, USP5, UNC13B, DLX3, LHX6, SOBP, GPAT3, CLSTN1, CNR1, PHF13, XPA, WDFY3, CDH4, SNX9, OSR1,
ISL2, CHST8, TPM2, ASCL1, HTR6, LMX1B, P3H1, HOXD13, TFAP2D, PRKG2, LMX1A, LMO2, POU4F3, RNF220, BHLHE22, FGF9, VWC2, UBE2J1, HTR7, NR2F2, CDH13, UQCR10, ALX4, SUGP2, TMEM229A,
SF3A2, SEMA6A, PAICS, DLL1, ADAMTS2, ZNF467, POU3F4, SLIT2, PAX9, PLXNC1, AJM1, CXCL12, CDX2, TLL1, TANGO2, NEUROD2, HLX, NCBP2, EFHD1, KCNJ2, CADPS2, FGF3, SLBP, FRZB, SIX1,
PROKR2, ZNRF4, BARHL2, PCDH8, CD24, POU3F3, HEY1, SSTR4, ATOH1, SP8, GBX2, CCNI, PCDHGB2, COLEC12, SHH, GAP43, ARG2, CTIF, GTF2IRD2, GDF6, CCR9, CITED1, GPRASP3, NRP1, RGS20,
PAX3, MRPL47, ZNF521, CLPP, GFRA2, ZFPM2, EIF5, TMEM178A, TRIB2, AVPR1A, ONECUT1, SOWAHD, TBX5, ESX1, KCNS3, CCBE1, SLC24A2, NFIA, CTDSPL, INSM1, FLRT2, REL, HOXA6, DLL4, IGF2,
SRD5A2, FEZF2, FOXC2, DNAJA3, SEL1L3
